# ATP synthesis coupled electron transport

Organism: Candida dubliniensis CD36
Source: Gene Ontology annotations
Aspect: biological process
Evidence codes: IEA electronic annotation

The transfer of electrons through a series of electron donors and acceptors, generating energy that is ultimately used for synthesis of ATP.

Genes annotated directly (1):
- CD36_35150 (uncharacterized protein): acts upstream of or within, IEA

Further genes annotated to more specific terms (8):
CYC1, CD36_64885, CD36_81460, COX13, CD36_08120, CD36_73570, CD36_27600, CD36_63395

Identifier: GO:0042773
Parent terms: is a respiratory electron transport chain; part of oxidative phosphorylation
Child terms with annotated genes: mitochondrial ATP synthesis coupled electron transport (8)
